GO term: inositol phosphosphingolipid phospholipase activity
Species: Schizosaccharomyces pombe
Database: Gene Ontology annotations
Description: Catalysis of the reaction: inositol phosphosphingolipid + H2O = sphingolipid + phosphorylinositol.
Identifier: GO:0052712
Parent terms: is a sphingophospholipase activity
Child terms with annotated genes: inositol phosphorylceramide phospholipase activity (1)
Aspect: molecular function
Evidence codes: IBA biological aspect of ancestor; IMP mutant phenotype

Genes annotated directly (1):
- css1 (inositol phosphosphingolipid phospholipase C Css1): enables, IMP PMID:11514435; IBA
